# extrinsic component of membrane

Organism: Danio rerio
Source: Gene Ontology annotations
Aspect: cellular component
Evidence codes: IBA biological aspect of ancestor

The component of a membrane consisting of gene products and protein complexes that are loosely bound to one of its surfaces, but not integrated into the hydrophobic region.

Genes annotated directly: is active in, IBA (5):
trioa arhgef25b kalrna kalrnb arhgef25a

Further genes annotated to more specific terms (75):
apc, apc2, atg14, becn1, cdh1, cdh12a, cdh12b, cdh13, cdh15, cdh2, cdh24a, cdh24b, cdh26.1, cdh28, cdh30, cdh31, cdh5, cdh7a, cdh8, cdhr5-rs, cdhr5a, cdhr5b, coq4, coq5, coq6,
ctnna1, ctnna2, ctnnb1, emc2, gna11a, gna11b, gna12b, gna14a, gna15.1, gna15.2, gna15.3, gna15.4, gnal2, gnaq, gnas, gnat2, gnaz, gnb1a, gnb2, gnb3a, gnb4b, gnb5a, gnb5b, gng10, gng12a,
gng12b, gng14, gng4, gngt1, gngt2b, gripap1, jupa, jupb, picalmb, pik3ca, pik3cb, pik3cg, pik3r1, pik3r3a, pik3r3b, pik3r5, pik3r6b, si:busm1-71b9.3, si:ch211-286b5.5, si:dkey-204f11.64, si:dkey-30c15.12, si:rp71-17i16.5, uvrag, zgc:158659, zmp:0000000625

Identifier: GO:0019898
Synonyms: extrinsic to membrane; peripheral membrane protein
Parent terms: is a cellular anatomical structure; part of membrane
Child terms with annotated genes: phosphatidylinositol 3-kinase complex (13); extrinsic component of plasma membrane (57); extrinsic component of organelle membrane (6)
